conjugation with cellular fusion
Dictyostelium discoideum, Gene Ontology annotations

A conjugation process that results in the union of cellular and genetic information from compatible mating types. An example of this process is found in Saccharomyces cerevisiae.

Identifier: GO:0000747
Parent terms: is a sexual reproduction
Aspect: biological process
Evidence codes: IMP mutant phenotype

Genes annotated directly (1):
- gmsA (hypothetical protein): involved in, IMP PMID:12963116
